Organism: Homo sapiens
Source: DGIdb

Targets (12):
- CYP1A2 (cytochrome P450 family 1 subfamily A member 2): DTC
- CYP2D6 (cytochrome P450 family 2 subfamily D member 6 (gene/pseudogene)): DTC
- CYP3A4 (cytochrome P450 family 3 subfamily A member 4): DTC
- IL1B (interleukin 1 beta): TTD
- IL6 (interleukin 6): TTD
- LINC00473 (long independently transcribed non-coding RNA 473): inhibitor; ChEMBL
- PDE3A (phosphodiesterase 3A): inhibitor; ChEMBL, GuideToPharmacology
- PDE4A (phosphodiesterase 4A): inhibitor; ChEMBL, GuideToPharmacology, TdgClinicalTrial
- PDE4B (phosphodiesterase 4B): inhibitor; ChEMBL, GuideToPharmacology, TdgClinicalTrial
- PDE4C (phosphodiesterase 4C): inhibitor; ChEMBL, GuideToPharmacology, TdgClinicalTrial
- PDE4D (phosphodiesterase 4D): inhibitor; ChEMBL
- PDE5A (phosphodiesterase 5A): inhibitor; ChEMBL, GuideToPharmacology

Compound: IBUDILAST
